# tartrate metabolic process

Organism: Escherichia coli K-12
Source: Gene Ontology annotations
Aspect: biological process
Evidence codes: IMP mutant phenotype

The chemical reactions and pathways involving tartrate.

Genes annotated directly (1):
- ttdA (L(+)-tartrate dehydratase subunit alpha): acts upstream of or within, IMP PMID:16804186

Further genes annotated to more specific terms (1):
- ttdB (L(+)-tartrate dehydratase subunit beta)

Identifier: GO:1901275
Synonyms: tartrate metabolism
Parent terms: is a carbohydrate metabolic process; is a dicarboxylic acid metabolic process
Child terms with annotated genes: tartrate catabolic process (2)
